# Lipids measurement

Organism: Homo sapiens
Source: DisGeNET, all sources
Class: Laboratory Procedure

Score 0.1 to 0.3 (27):
ABCA1, APOB, APOE, CETP, CPT1A, GPC5, GCKR, LDLR, FADS1, LPL, PLTP, RAD9A, SMARCA4, ALDH1A2, FADS2, ADAMTS3, TOMM40, PDXDC1, USP24, MINK1, MLXIPL, RRN3, ABCG8, POLR1HASP, DOCK7,
APOA5, NTAN1

UMLS: C0523744
